Disease: secondary hyperparathyroidism
Species: Homo sapiens
Database: Alliance of Genome Resources disease annotations
Description: Abnormally elevated PARATHYROID HORMONE secretion as a response to HYPOCALCEMIA. It is caused by chronic KIDNEY FAILURE or other abnormalities in the controls of bone and mineral metabolism, leading to various BONE DISEASES, such as RENAL OSTEODYSTROPHY.
Identifier: DOID:12466
Synonyms: secondary hyperparathyroidisms
Parent terms: is a hyperparathyroidism
Child terms with annotated genes: secondary hyperparathyroidism of renal origin (1); renal osteodystrophy (1)
Evidence codes: IAGP association of genotype and phenotype; IDA direct assay; IEA electronic annotation; IEP expression pattern

Associated genes (10):
- ABCG2 (ATP binding cassette subfamily G member 2 (JR blood group)): marker via orthology, IEA based on Abcg2 (Rno)
- CASR (calcium sensing receptor): implicated, IAGP PMID:19640368 | marker, IEP PMID:11044218
- ENG (endoglin): marker, IEP PMID:18398016
- KL (klotho): marker via orthology, IEA based on Kl (Rno)
- PIN1 (peptidylprolyl cis/trans isomerase, NIMA-interacting 1): implicated via orthology, IEA based on Pin1 (Rno)
- PIN1P1 (peptidylprolyl cis/trans isomerase, NIMA-interacting 1 pseudogene 1): implicated via orthology, IEA based on Pin1 (Rno)
- PTGS2 (prostaglandin-endoperoxide synthase 2): marker, IEP PMID:21335517 | implicated via orthology, IEA based on Ptgs2 (Rno)
- PTH (parathyroid hormone): implicated via orthology, IEA based on Pth (Rno) | marker, IEP PMID:23121374 | implicated, IDA PMID:23529273; IAGP PMID:12046039
- TNFRSF11B (TNF receptor superfamily member 11b): marker, IEP PMID:22156488
- VDR (vitamin D receptor): marker via orthology, IEA based on Vdr (Rno)

Further genes annotated to more specific terms (1):
PTGER2
